Gene list: cdk13
Organism: Homo sapiens
Source: Harmonizome dataset GeneRIF Biological Term Annotations
Set type: biological term
Association: gene-biological term associations from literature-supported statements describing functions of genes
Measurement: association by literature curation
cyclin-dependent kinase 13. The protein encoded by this gene is a member of the cyclin-dependent serine/threonine protein kinase family. Members of this family are well known for their essential roles as master switches in cell cycle control. The exact function of this protein has not yet been determined, but it may play a role in mRNA processing and may be involved in regulation of hematopoiesis. Alternatively spliced transcript variants have been described.[provided by RefSeq, Dec 2009] (NCBI Entrez Gene Database, 8621)

Genes (4):
- GMNN (geminin DNA replication inhibitor)
- CDK13 (cyclin dependent kinase 13)
- CCNK (cyclin K)
- CENPF (centromere protein F)
